# ocellus photoreceptor cell development

Organism: Drosophila melanogaster
Source: Gene Ontology annotations
Aspect: biological process
Evidence codes: IGI genetic interaction

Development of photoreceptors, sensory cells that react to the presence of light, found in the ocellus.

Genes annotated directly (2):
- oc (ocelliless): involved in, IGI with Pph13 PMID:20667913
- Pph13 (PvuII-PstI homology 13): involved in, IGI with oc PMID:20667913

Identifier: GO:0042463
Parent terms: is a photoreceptor cell development; part of ocellus photoreceptor cell differentiation
